Organism: Sus scrofa
Source: Gene Ontology annotations
Aspect: biological process
Evidence codes: IEA electronic annotation

Genes annotated directly (1):
- SKI (SKI proto-oncogene): involved in, IEA

Further genes annotated to more specific terms (25):
ITGB1, MYORG, PTGFRN, DOCK1, FRMD4B, FER1L5, MYMX, CAV2, ACTA1, ADAMTS5, CD9, MYMK, COL6A1, SIX4, SELENON, DOCK5, MYOD1, KLHL40, RYR1, ADAMTS15, PPP3CB, NPHS1, ADGRB3, CNTNAP1, CD81

GO term: myotube differentiation
The process in which a relatively unspecialized cell acquires specialized features of a myotube cell. Myotube differentiation starts with myoblast fusion and the appearance of specific cell markers (this is the cell development step). Then individual myotubes can fuse to form bigger myotubes and start to contract. Myotubes are multinucleated cells that are formed when proliferating myoblasts exit the cell cycle, differentiate and fuse.
Identifier: GO:0014902
Parent terms: is a striated muscle cell differentiation
Child terms with annotated genes: myoblast fusion (13); myotube cell development (11); myotube differentiation involved in skeletal muscle regeneration (4); skeletal muscle fiber differentiation (1)
